Organism: Mus musculus
Source: Mouse Genome Informatics, Mammalian Phenotype annotations of single-gene genotypes

Genes whose perturbation gives this phenotype (1):
- Gsc (goosecoid homeobox): Gsc<tm1Pgr>/Gsc<tm1Pgr> PMID:9533949

Phenotype: abnormal scapular coracoid process morphology
any structural anomaly of the hook-shaped bone structure that projects anterolaterally from the superior aspect of the scapular neck and serves as an important anchor for several tendinous and ligamentous structures
Identifier: MP:0030832
Synonyms: abnormal coracoid process of scapula morphology
Parent terms: is a abnormal scapula morphology
